ZNF70 (Homo sapiens): relations recorded in curated interaction databases

ZNF70 interacts with CBX6 (BioGRID) [PMID 33961781]; CCDC140 (BioGRID) [PMID 33961781]; DGCR8 (IntAct/BioGRID) [PMID 28514442, 33961781]; E4F1 (IntAct/BioGRID) [PMID 28514442, 33961781]; H1-1 (IntAct/BioGRID) [PMID 26186194, 28514442, 33961781]; H1-2 (BioGRID) [PMID 33961781]; H1-5 (BioGRID) [PMID 33961781]; H2AB2 (BioGRID) [PMID 33961781]; H2AB3 (BioGRID) [PMID 33961781]; HES1 (BioGRID) [PMID 27353377]; ILDR2 (BioGRID) [PMID 27353377]; NIFK (IntAct/BioGRID) [PMID 26186194, 28514442, 33961781]; NPM3 (BioGRID) [PMID 33961781]; OGT (BioGRID) [PMID 32994395]; PRR3 (BioGRID) [PMID 33961781]; RNF4 (BioGRID) [PMID 29180619]; RPL17 (BioGRID) [PMID 33961781]; RPL19 (BioGRID) [PMID 33961781]; RPL23A (BioGRID) [PMID 33961781]; RPL28 (BioGRID) [PMID 33961781]; RPL30 (IntAct/BioGRID) [PMID 28514442, 33961781]; RPL36 (BioGRID) [PMID 33961781]; RPS10 (BioGRID) [PMID 33961781]; RPS13 (BioGRID) [PMID 33961781]; RPS19 (BioGRID) [PMID 33961781].
ZNF70 interacts with RPS6 (BioGRID) [PMID 33961781]; SRP14 (BioGRID) [PMID 33961781]; SRSF4 (BioGRID) [PMID 33961781]; THAP3 (BioGRID) [PMID 33961781]; UTP23 (BioGRID) [PMID 33961781]; VIRMA (BioGRID) [PMID 29507755]; ZBTB47 (BioGRID) [PMID 33961781]; ZC3H3 (IntAct/BioGRID) [PMID 26186194, 28514442, 33961781]; ZFP64 (IntAct/BioGRID) [PMID 20211142, 27353377]; ZNF668 (BioGRID) [PMID 33961781]; ZNF71 (IntAct/BioGRID) [PMID 28514442, 33961781].